Gene set: protein localization to membrane (GO:0072657)
Species: Danio rerio
Database: FishEnrichr library GO Biological Process GeneRIF Predicted zscore
Set type: genes predicted for the term from their co-expression with genes already linked to it

Genes (59):
- abrab (actin binding Rho activating protein b)
- ano1a (anoctamin 1, calcium activated chloride channel a)
- asic1a (acid sensing ion channel subunit 1a)
- atf6 (activating transcription factor 6)
- atp6v1aa (ATPase H+ transporting V1 subunit Aa)
- clcn2b (chloride voltage-gated channel 2b)
- csrp1a (cysteine and glycine rich protein 1a)
- diaph2 (diaphanous related formin 2)
- draxina (dorsal inhibitory axon guidance protein a)
- egfra (epidermal growth factor receptor a (erythroblastic leukemia viral (v-erb-b) oncogene homolog, avian))
- fat1a (FAT atypical cadherin 1a)
- fgfrl1b (fibroblast growth factor receptor like 1b)
- gcgrb (glucagon receptor b)
- gna13a (G protein subunit alpha 13a)
- inhbab (inhibin subunit beta Ab)
- jag1b (jagged canonical Notch ligand 1b)
- kat6a (lysine acetyltransferase 6A)
- klf2a (KLF transcription factor 2a)
- ldb2a (LIM domain binding 2a)
- lef1 (lymphoid enhancer binding factor 1)
- lmx1bb (LIM homeobox transcription factor 1, beta b)
- lrp5 (low density lipoprotein receptor-related protein 5)
- mmp11b (matrix metallopeptidase 11b)
- msi2b (musashi RNA-binding protein 2b)
- mtf1 (metal-regulatory transcription factor 1)
- mul2 (mitochondrial E3 ubiquitin protein ligase 2)
- musk (muscle, skeletal, receptor tyrosine kinase)
- myod1 (myogenic differentiation 1)
- myog (myogenin)
- nphs1 (NPHS1 adhesion molecule, nephrin)
- nr4a3 (nuclear receptor subfamily 4, group A, member 3)
- nr5a1a (nuclear receptor subfamily 5, group A, member 1a)
- opn4.1 (opsin 4.1)
- pcdh15a (protocadherin-related 15a)
- pdha1b (pyruvate dehydrogenase E1 subunit alpha 1b)
- pdlim5a (PDZ and LIM domain 5a)
- pomk (protein O-mannose kinase)
- rab6a (RAB6A, member RAS oncogene family)
- reep6 (receptor accessory protein 6)
- rhol (rhodopsin, like)
- robo4 (roundabout, axon guidance receptor, homolog 4 (Drosophila))
- scube1 (signal peptide, CUB domain, EGF-like 1)
- sim1a (SIM bHLH transcription factor 1a)
- slc4a1b (solute carrier family 4 member 1b (Diego blood group))
- smad3a (SMAD family member 3a)
- smad7 (SMAD family member 7)
- spns2 (SPNS lysolipid transporter 2, sphingosine-1-phosphate)
- spred2b (sprouty related EVH1 domain containing 2b)
- srgap2 (SLIT-ROBO Rho GTPase activating protein 2)
- tfap2c (transcription factor AP-2 gamma (activating enhancer binding protein 2 gamma))
- tgfb1a (transforming growth factor, beta 1a)
- tll1 (tolloid-like 1)
- tmem41b (transmembrane protein 41B)
- tshz3b (teashirt zinc finger homeobox 3b)
- twsg1a (twisted gastrulation BMP signaling modulator 1a)
- vps39 (VPS39 subunit of HOPS complex)
- zbtb33 (zinc finger and BTB domain containing 33)
- zdhhc16a (zDHHC palmitoyltransferase 16a)
- znf385c (zinc finger protein 385C)
